Organism: Homo sapiens
Source: DisGeNET, all sources
Class: Disease or Syndrome

Score below 0.1, mostly text-mined (12):
- GLO1 (glyoxalase I)
- CCL4 (C-C motif chemokine ligand 4)
- TNF (tumor necrosis factor)
- CD14 (CD14 molecule)
- CDKN2A (cyclin dependent kinase inhibitor 2A)
- IGF1 (insulin like growth factor 1)
- IL2 (interleukin 2)
- IL17A (interleukin 17A)
- EPCAM (epithelial cell adhesion molecule)
- ABCB4 (ATP binding cassette subfamily B member 4)
- DDI2 (DDI proteasomal shuttling factor 2)
- NAAA (N-acylethanolamine acid amidase)

Disease: Advanced cirrhosis
UMLS: C1263666
